Organism: Rattus norvegicus
Source: miEAA, GO Annotations indirect mature

microRNAs (30):
rno-let-7a-5p, rno-miR-100-5p, rno-miR-101a-3p, rno-miR-125a-5p, rno-miR-128-3p, rno-miR-132-3p, rno-miR-133a-3p, rno-miR-141-3p, rno-miR-146a-5p, rno-miR-18a-5p, rno-miR-190a-5p, rno-miR-206-3p, rno-miR-21-5p, rno-miR-221-5p, rno-miR-223-3p, rno-miR-27b-3p, rno-miR-290, rno-miR-29a-3p, rno-miR-29b-3p, rno-miR-30a-3p, rno-miR-338-3p, rno-miR-34a-3p, rno-miR-350, rno-miR-383-5p, rno-miR-433-3p,
rno-miR-664-3p, rno-miR-98-5p, rno-miR-99a-5p, rno-miR-99b-5p, rno-miR-9a-5p

microRNA set: cellular response to interleukin-1 (GO:0071347)
